negative regulation of glucocorticoid receptor signaling pathway (GO:2000323)
Mus musculus, miEAA, GO Annotations indirect mature

microRNAs (29):
mmu-miR-122-5p, mmu-miR-125a-3p, mmu-miR-142a-3p, mmu-miR-155-5p, mmu-miR-15a-5p, mmu-miR-1894-5p, mmu-miR-19b-3p, mmu-miR-27b-3p, mmu-miR-3072-3p, mmu-miR-30e-5p, mmu-miR-324-3p, mmu-miR-329-3p, mmu-miR-335-3p, mmu-miR-340-5p, mmu-miR-342-3p, mmu-miR-362-3p, mmu-miR-377-3p, mmu-miR-425-5p, mmu-miR-466f-3p, mmu-miR-466i-3p, mmu-miR-466m-3p, mmu-miR-466o-3p, mmu-miR-669a-3-3p, mmu-miR-669a-3p, mmu-miR-669o-3p,
mmu-miR-692, mmu-miR-7a-5p, mmu-miR-7b-5p, mmu-miR-9-5p
